Hematopoietic K-562 BTO:0000664 P001673-1
Homo sapiens, Enrichr library ProteomicsDB 2020

Set type: proteins with high abundance in a cell line or tissue by mass spectrometry
Resource: https://www.proteomicsdb.org/

Genes (311):
AASDHPPT, ABCB10, ABCE1, ABHD5, ACOT13, ACSM3, ADAT1, ADD2, ADH6, AHDC1, AK2, ALDH1A2, ALDOA, ALKBH4, AMOT, ANK1, ANP32A, ANP32B, ANP32E, APEX1, ARHGAP39, ARL15, ASNS, ATL3, ATP7A,
BARD1, BCAT1, BCCIP, BCOR, BKGD, BLOC1S3, BLVRA, BLVRB, BNIP2, BROX, BSDC1, BZW2, CA8, CAB39, CAB39L, CACYBP, CALB1, CAND2, CAPZA1, CASZ1, CBFA2T2, CCDC88C, CCDC91, CCNB1, CCNB2,
CDC25C, CDC45, CDK6, CENPF, CHPF2, CKAP5, CKB, CLEC3B, CLIC1, CLIC2, CMBL, CMPK1, CRKL, CS, CSE1L, CSPP1, CTU1, CUTA, CYRIB, DAZAP1, DHRS11, DHRS13, DLD, DNAJA1, DNAJB1,
DNAJB4, DPH2, DRG1, DUT, ECI1, EIF2B1, EIF3I, EIF3J, EMP3, ENO1, EPB41, EPC1, ERP44, ETF1, EVI5, FAAP100, FAH, FBXO11, FCER1G, FDPS, FECH, FEN1, FERMT3, FH, FHL3,
FPGT, FSCN1, GALE, GALK1, GALNS, GAPVD1, GART, GCFC2, GCLM, GDI2, GMPS, GNB1L, GRHPR, GSTO1, GTF2IRD1, GTSF1, HAPLN1, HAT1, HBA2, HDDC2, HMBS, HMMR, HSP90AA1, HSP90AB1, HSP90AB2P,
HSPA8, HSPBP1, IBA57, IPO11, IPO7, ISYNA1, ITGB8, KDM6A, KIF2C, KPNB1, LANCL2, LARP6, LATS1, LDHB, LDLRAP1, LIN37, LMTK2, LRRC59, LUC7L2, LYST, MAGEC1, MANSC1, MAP1A, MAPK1, MAT2A,
MDH1, MDH2, MIMS2, MKNK1, MPC2, MPP1, MPP2, MPV17L2, MTHFR, MTPN, MTX1, NAA15, NAA25, NACA, NAP1L4, NARF, NARS1, NASP, NDEL1, NDRG2, NEK1, NMD3, NOSIP, NR2F2, NRBP1,
NSUN6, NUDC, NUP43, OAT, OLA1, OTUD5, OXNAD1, PA2G4, PAICS, PARK7, PCBP1, PCBP2, PCMT1, PDCD2, PDCD6IP, PDSS1, PGD, PHF12, PHF21A, PICALM, PKLR, PLCD1, PLIN3, PLXNA2, POLI,
PPA1, PPIL2, PPM1F, PPME1, PPOX, PPP1R9A, PPP2R1B, PPP2R3A, PPT2, PRAME, PRDX6, PRKAB1, PRKAG1, PSMD5, PTBP1, PTPA, PTRH2, RAB40C, RANBP1, RBM23, RCC2, RDH10, RDH13, REEP6, REST,
RGL2, RILP, RIMOC1, RNF126, RNF5, RNH1, RNPEP, RO60, RPRD1B, SAE1, SAMD4B, SAMSN1, SARS1, SBDS, SCCPDH, SDF2L1, SENP6, SERBP1, SERPINB6, SET, SGTA, SIK2, SKA1, SLC25A21, SMUG1,
SNAP29, SNCG, SND1, SNX14, SPTA1, SREBF2, SRM, SSB, SSBP1, STAM, STARD13, STAT5A, STAT5B, STIP1, SYAP1, TAB3, TALDO1, TBCA, TBX3, TFCP2, THEM4, THUMPD3, TIMM17B, TIMM44, TIMM50,
TK1, TMEM14C, TNPO1, TNPO3, TNRC18, TNRC6C, TOMM40, TPCN1, TPX2, TRERF1, TRIM4, TTC21B, TTC4, TUBA1C, TUBB, TUBB8, TUFM, UAP1, UBAC1, UBE2B, UBE2L3, UBL7, UROD, USP14, USP40,
WARS1, WDR73, XPO1, XPO5, XPO7, XPOT, YARS1, YOD1, YRDC, ZBTB2, ZC3H6
